# protein localization to tricellular tight junction (GO:0061833)

Organism: Mus musculus
Source: miEAA, GO Annotations indirect mature

microRNAs (7):
mmu-miR-136-5p mmu-miR-143-3p mmu-miR-149-5p mmu-miR-1955-3p mmu-miR-203-3p mmu-miR-26a-5p mmu-miR-3572-3p
